Organism: Homo sapiens
Source: Gene Ontology annotations
Aspect: biological process
Evidence codes: IEA electronic annotation

Genes annotated directly (1):
- AKAP12 (A-kinase anchoring protein 12): involved in, IEA

GO term: positive regulation of oligodendrocyte apoptotic process
Any process that activates or increases the frequency, rate or extent of oligodendrocyte apoptotic process.
Identifier: GO:1900143
Synonyms: up regulation of oligodendrocyte apoptotic process; up-regulation of oligodendrocyte apoptotic process; upregulation of oligodendrocyte apoptotic process
Parent terms: is a positive regulation of glial cell apoptotic process; is a regulation of oligodendrocyte apoptotic process
Regulates: positively regulates oligodendrocyte apoptotic process
